Organism: Homo sapiens
Source: Harmonizome dataset Rummagene Transcription Factor Associations 2026
Set type: transcription factor
Association: gene-transcription factor associations from automated text-mining of biomedical literature
Measurement: association by text-mining

Genes (48):
LIMK1, KLHL26, KLHDC8B, ITGA1, LETM1, KMT2B, LDB2, KYAT1, LATS1, KRTAP5-10, KHSRP, KTN1, LILRB1, KDR, KIAA0513, JKAMP, LIG3, ISCA1, LAMTOR2, LARP7, ITPRIPL2, JMJD8, KANK3, LDHB, KRABD3,
KCNJ13, KATNBL1, KCNK6, KDM4C, KLHL28, KCNJ10, KNTC1, LBR, KAT2B, ITSN1, KLHL18, LACTB2, ITPKA, LILRB2, KLHL2, LAMTOR3, LGSN, LANCL1, KAZALD1, ITPRID2, KCNH5, LENG1, KMT5C

Gene set: PMC12211054-spectrum.00100-25-s0002.pdf-56-IRF7_IRF7
Study: PMC12211054
